GO term: natural killer cell degranulation
Species: Bos taurus
Database: Gene Ontology annotations
Description: The regulated exocytosis of secretory granules containing preformed mediators such as perforin and granzymes by a natural killer cell.
Identifier: GO:0043320
Synonyms: natural killer cell granule exocytosis; NK cell degranulation; NK cell granule exocytosis
Parent terms: is a leukocyte degranulation; part of natural killer cell activation involved in immune response; part of natural killer cell mediated cytotoxicity
Aspect: biological process
Evidence codes: IEA electronic annotation; ISS sequence or structural similarity

Genes annotated directly (2):
- CORO1A (coronin 1A): involved in, IEA
- NKG7 (natural killer cell granule protein 7): involved in, ISS
